# Rhabdomyosarcoma alveolar

Organism: Homo sapiens
Source: Enrichr library Rare Diseases AutoRIF ARCHS4 Predictions
Set type: genes associated with a disease
Resource: https://amp.pharm.mssm.edu/geneshot/

Genes (200):
STRN4 CTDSP2 LRRC59 PLCB3 NELFB SBF1 PHRF1 SURF4 SNRNP200 RAB35 EIF4G1 ARHGEF11 PTBP1 TRRAP PKM SENP3 ACTN4 SDF4 HCFC1 CLIC4 MAZ HIRA NECTIN2 PRPF19 GPR107
NUCB1 SART1 LMNB1 SLC12A4 REXO1 SRRM2 SELENON TFE3 NOMO1 ATXN2L PLCG1 FUBP3 NFE2L1 TPM4 INPPL1 ANKRD52 CDC42BPB XAB2 INTS1 PTPN23 SEC61A1 GALNT2 CNOT1 EIF4H DIDO1
HNRNPUL2-BSCL2 YBX1 UBTF TAF15 AP3D1 PES1 FSCN1 SND1 ARHGEF2 TRAF7 LAMC1 BLTP2 CLPTM1 HTT NUMA1 TRIM28 TMEM63B DAPK3 DCAF15 ZNF865 RCC2 TLN1 ISY1-RAB43 PBX2 CNOT3
HUWE1 TCF3 LAMP1 ERF SREBF2 ANAPC2 USP19 SMARCD1 FLNA VCP PCNX3 PRRC2B AKT1S1 UBR4 PRKCSH GCN1 NDST1 MYO9B SMG5 TPD52L2 TAOK2 SRRT CENPB SPINDOC PTPA
SLC39A7 CCAR2 LONP1 RAPGEF1 SLC4A2 CCDC71 ZDHHC5 CLUH HNRNPUL1 SERPINH1 ARFGAP1 PIEZO1 DVL3 PLEKHM2 SZRD1 CNOT12 DAG1 HDGF PRPF8 TRIP10 AKT1 BAG6 CIC ABL1 KHSRP
DDB1 PSMD3 INCENP DHX37 WDR1 CAPNS1 POLR2A UPF1 DHX38 CHD4 CARM1 TTYH3 YKT6 EIF3B HDLBP CHMP4B CHERP SCRIB RAD23B USP5 DOT1L GNB1 SMPD4 LASP1 SEC16A
RAVER1 ABCC1 SUPT6H ATXN7L3 MYH9 CHPF2 NCAPD2 PLXNB2 HYOU1 SF1 CPSF7 FKBP10 GANAB APH1A SEPTIN9 PRRC2A GNB2 ZC3H7B GATAD2A CMTR1 KDM3B KDM5C EEF2 DLST FLII
CALR NCOR2 ACIN1 SRCAP P4HB CTNNA1 MAPKAPK2 U2AF2 GTF3C1 UBA1 MOGS LMNB2 POM121 NOP9 FAM168B PRR12 RNF40 NACC1 HNRNPL SKI SCAF1 FBXL19 ILF3 PIP5K1A KIFC1
